bowed radius
Mus musculus, Mouse Genome Informatics, Mammalian Phenotype annotations of single-gene genotypes

increased curvature of the short bone of the lateral forearm

Identifier: MP:0004374
Synonyms: bent radius
Parent terms: is a abnormal radius morphology

Genes whose perturbation gives this phenotype (19):
- Amer1 (APC membrane recruitment 1): Amer1<tm1.2Nbar>/Y PMID:21571217
- Ccn2 (cellular communication network factor 2): Ccn2<tm1Kml>/Ccn2<tm1Kml> PMID:12736220
- Chkb (choline kinase beta): Chkb<rmd>/Chkb<rmd> PMID:16371353
- Cyp51 (cytochrome P450, family 51): Cyp51<tm1.1Bfro>/Cyp51<tm1.1Bfro> PMID:21705796
- Dbf (doublefoot): Dbf/Dbf<+> PMID:9062079
- Evx2 (even-skipped homeobox 2): Evx2/Hoxd13<tm5.1(Hoxd11/lacZ)Ddu>/Evx2/Hoxd13<tm5.1(Hoxd11/lacZ)Ddu> PMID:8674109
- Fgf18 (fibroblast growth factor 18): Fgf18<tm1Dor>/Fgf18<tm1Dor> PMID:11937493
- Fgfr3 (fibroblast growth factor receptor 3): Fgfr3<tm1Llm>/Fgfr3<+> PMID:19073250
- Gli2 (GLI-Kruppel family member GLI2): Gli2<tm1Alj>/Gli2<tm1Alj> PMID:9006072
- Gli3 (GLI-Kruppel family member GLI3): Gli3<tm1Urt>/Gli3<tm1Urt> PMID:11978771
- Hoxd13 (homeobox D13): Evx2/Hoxd13<tm5.1(Hoxd11/lacZ)Ddu>/Evx2/Hoxd13<tm5.1(Hoxd11/lacZ)Ddu> PMID:8674109
- Ifitm5 (interferon induced transmembrane protein 5): Ifitm5<tm1Nha>/Ifitm5<tm1Nha> PMID:20838829; Ifitm5<em1Pmof>/Ifitm5<+> PMID:29174564
- Il6st (interleukin 6 signal transducer): Il6st<tm1Kish>/Il6st<tm1Kish> PMID:14617570
- Phospho1 (phosphatase, orphan 1): Phospho1<m1Jlm>/Phospho1<m1Jlm> PMID:20684022
- Prrx1 (paired related homeobox 1): Prrx1<tm1Tex>/Prrx1<tm1Tex> PMID:7758948
- Sc5d (sterol-C5-desaturase): Sc5d<tm1Fdp>/Sc5d<tm1Fdp> PMID:12812989
- Smpd3 (sphingomyelin phosphodiesterase 3, neutral): Smpd3<fro>/Smpd3<fro> PMID:8456819
- Sox9 (SRY (sex determining region Y)-box 9): Sox9<tm1Crm>/Sox9<+> PMID:11371614
- Zeb1 (zinc finger E-box binding homeobox 1): Zeb1<tm2Yhi>/Zeb1<tm2Yhi> PMID:9389660
